Relations of Homo sapiens SLC9C2 in MSigDB transcription factor motif sets, through Pathway Commons

SLC9C2 has its expression controlled by MYB; PCBP1.